# RNA 3'-end processing

Organism: Xenopus laevis
Source: Gene Ontology annotations
Aspect: biological process
Evidence codes: IEA electronic annotation; ISS sequence or structural similarity

Any process involved in forming the mature 3' end of an RNA molecule.

Genes annotated directly (4):
- lin28b.S (lin-28 homolog B S homeolog): acts upstream of or within, ISS
- papola.L (poly(A) polymerase alpha L homeolog): acts upstream of or within, IEA
- papola.S (poly(A) polymerase alpha S homeolog): acts upstream of or within, IEA
- papolg.L (poly(A) polymerase gamma L homeolog): acts upstream of or within, IEA

Further genes annotated to more specific terms (29):
clp1.L, cpsf2.L, cpsf2.S, cpsf3.L, cpsf3.S, cpsf4.L, cpsf4l.S, cpsf6.S, cstf1.L, cstf1.S, cstf2.L, cstf3.S, exosc10.L, ints1.L, ints8.S, ints9.S, nudt21.L, pabpn1.L, pabpn1.S, pcf11.S, ssu72.L, tent2.S, trnt1.L, trnt1.S, usb1.L,
wdr33.L, wdr33.S, XB5939409.L, zcchc8.L

Identifier: GO:0031123
Synonyms: RNA 3' end processing
Parent terms: is a RNA processing
Child terms with annotated genes: mRNA 3'-end processing (22); rRNA 3'-end processing (1); snRNA 3'-end processing (4); tRNA 3'-end processing (2); co-transcriptional RNA 3'-end processing, cleavage and polyadenylation pathway (2)
